oxidoreductase activity, acting on paired donors, with incorporation or reduction of molecular oxygen, reduced flavin or flavoprotein as one donor, and incorporation of one atom of oxygen
Macaca mulatta, Gene Ontology annotations

Catalysis of an oxidation-reduction (redox) reaction in which hydrogen or electrons are transferred from reduced flavin or flavoprotein and one other donor, and one atom of oxygen is incorporated into one donor.

Identifier: GO:0016712
Parent terms: is a monooxygenase activity; is a oxidoreductase activity, acting on paired donors, with incorporation or reduction of molecular oxygen
Child terms with annotated genes: heme oxygenase (decyclizing) activity (2); squalene monooxygenase activity (1); steroid 17-alpha-monooxygenase activity (2); steroid 21-monooxygenase activity (1); cholesterol 7-alpha-monooxygenase activity (1); sterol 12-alpha-hydroxylase activity (1); sterol 14-demethylase activity (1); cholesterol 24-hydroxylase activity (1); 24S-hydroxycholesterol 7-alpha-hydroxylase activity (1); 25-hydroxycholesterol 7-alpha-hydroxylase activity (1); leukotriene-B4 20-monooxygenase activity (1); arachidonate omega-hydroxylase activity (1); aromatase activity (1); estrogen 16-alpha-hydroxylase activity (5); estrogen 2-hydroxylase activity (4); fatty acid omega-hydroxylase activity (3); fatty acid omega-1 hydroxylase activity (2)
Aspect: molecular function
Evidence codes: IBA biological aspect of ancestor; IEA electronic annotation; ISS sequence or structural similarity

Genes annotated directly (5):
- LOC678688 (cytochrome P450 family 2 subfamily E member 1): enables, IBA; IEA; ISS
- CYP2W1 (cytochrome P450 family 2 subfamily W member 1): enables, IBA
- F6Z1B3: enables, IBA
- CYP1A1 (cytochrome P450 family 1 subfamily A member 1): enables, IBA; IEA; ISS
- CYP2R1 (cytochrome P450 family 2 subfamily R member 1): enables, IBA

Genes annotated directly: enables, IEA; IBA (6):
CYP2C8, CYP2E1, CYP2C76, CYP2C18, CYP2B6, CYP2A24

Genes annotated directly: enables, IEA (13):
- COQ6 (coenzyme Q6, monooxygenase)
- CYP17A1 (cytochrome P450 family 17 subfamily A member 1)
- CYP19A1 (cytochrome P450 family 19 subfamily A member 1)
- CYP2A26 (cytochrome P450 family 2 subfamily A member 26)
- CYP2C9 (cytochrome P450, family 2, subfamily C, polypeptide 43)
- CYP2C93 (cytochrome P450 family 2 subfamily C member 93)
- CYP2F1 (cytochrome P450 family 2 subfamily F member 1)
- CYP39A1 (cytochrome P450 family 39 subfamily A member 1)
- CYP3A4 (cytochrome P450 3A64)
- CYP3A43 (cytochrome P450 family 3 subfamily A member 43)
- CYP3A5 (cytochrome P450, family 3, subfamily A, polypeptide 5)
- CYP3A7 (cytochrome P450 family 3 subfamily A member 7)
- CYP7B1 (cytochrome P450 family 7 subfamily B member 1)

Genes annotated directly: enables, IBA; IEA (15):
A0A5F7ZH34, A0A5F7ZNA4, CYP1A2, CYP1B1, CYP1D1, CYP2A23, CYP2A29, CYP2C19, CYP2D6, CYP2G2, CYP2J2, CYP2S1, CYP2U1, LOC114675607, LOC678691

Further genes annotated to more specific terms (10):
- CYP4F11 (cytochrome P450 family 4 subfamily F member 11)
- SQLE (squalene epoxidase)
- CYP21A2 (cytochrome P450 family 21 subfamily A member 2)
- HMOX1 (heme oxygenase 1)
- CYP8B1 (cytochrome P450 family 8 subfamily B member 1)
- CYP4V2 (cytochrome P450 family 4 subfamily V member 2)
- HMOX2 (heme oxygenase 2)
- CYP46A1 (cytochrome P450 family 46 subfamily A member 1)
- CYP7A1 (cytochrome P450 family 7 subfamily A member 1)
- CYP51A1 (cytochrome P450 family 51 subfamily A member 1)
